Organism: Homo sapiens
Source: miEAA, GO Annotations indirect mature

microRNAs (46):
- hsa-miR-3185
- hsa-miR-4645-3p
- hsa-miR-32-5p
- hsa-miR-105-5p
- hsa-miR-19a-3p
- hsa-miR-154-5p
- hsa-miR-6780b-5p
- hsa-miR-92b-3p
- hsa-miR-367-3p
- hsa-miR-567
- hsa-miR-106b-5p
- hsa-miR-4725-3p
- hsa-miR-19b-3p
- hsa-miR-146a-5p
- hsa-miR-1914-3p
- hsa-miR-365b-3p
- hsa-miR-363-3p
- hsa-miR-6738-5p
- hsa-miR-23a-5p
- hsa-miR-6867-5p
- hsa-miR-3662
- hsa-miR-124-3p
- hsa-miR-423-5p
- hsa-miR-548e-5p
- hsa-miR-758-3p
- hsa-miR-365a-3p
- hsa-miR-4271
- hsa-miR-3163
- hsa-miR-4455
- hsa-miR-101-5p
- hsa-miR-5194
- hsa-miR-21-5p
- hsa-miR-574-5p
- hsa-miR-511-3p
- hsa-miR-25-3p
- hsa-miR-137-3p
- hsa-miR-933
- hsa-miR-143-3p
- hsa-miR-335-5p
- hsa-miR-6734-5p
- hsa-miR-4783-5p
- hsa-miR-542-3p
- hsa-miR-6783-5p
- hsa-miR-297
- hsa-miR-92a-3p
- hsa-miR-3184-5p

microRNA set: positive regulation of toll-like receptor signaling pathway (GO:0034123)
